Phenotype: abdominal 4 neuroblast NB3-5
Species: Drosophila melanogaster
Database: FlyBase phenotype annotations (phenotypic class, or the anatomical structure affected)
Description: Any neuroblast NB3-5 (FBbt:00001375) that is part of some abdominal segment 4 (FBbt:00000025).
Identifier: FBbt:00003600
Synonyms: A4 neuroblast 9; A4 neuroblast NB3-5; abdominal 4 dorso-lateral neuroblast; abdominal 4 neuroblast 9; abdominal 4 neuroblast NB3-5; neuroblast 9 of abdominal segment 4
Parent terms: is a abdominal neuroblast NB3-5; is a anterior abdominal neuroblast; part of abdominal segment 4

Genes whose perturbation gives this phenotype (1):
- mud (mushroom body defect): mud<2> PMID:8313986
